Organism: Danio rerio
Source: ZFIN single-gene phenotypes, by affected structure or process
Aspect: zebrafish anatomy

Genes whose perturbation gives this phenotype (39):
- acvr1l (activin A receptor, type 1 like): (absent) acvr1l<tm110b/tm110b> (TU) ZDB-PUB-970210-7
- aggf1 (angiogenic factor with G-patch and FHA domains 1): (absent) y1Tg + MO2-aggf1 ZDB-PUB-150108-9; (malformed) y1Tg + MO2-aggf1 ZDB-PUB-150108-9; (absent) y1Tg + MO1-aggf1 ZDB-PUB-150108-9; 1 more
- angpt2b (angiopoietin 2b): (morphology) y1Tg + MO3-angpt2b ZDB-PUB-140710-15
- apoc2 (apolipoprotein C2): (blood cell decreased amount) apoc2<sd38/sd38> (AB) ZDB-PUB-180405-10
- bmper (BMP binding endothelial regulator): (morphology) zf531Tg + MO4-bmper ZDB-PUB-070711-43; (aplastic) zf531Tg + MO4-bmper ZDB-PUB-070711-43; (aplastic) zf531Tg + MO3-bmper ZDB-PUB-070711-43; 1 more
- ccm2 (CCM2 scaffold protein): (dilated) ccm2<hi296aTg/hi296aTg>; y1Tg ZDB-PUB-080515-7; (morphology) ccm2<hi296aTg/hi296aTg>; y1Tg ZDB-PUB-080515-7
- chrd (chordin): (truncated) chrd<m52/m52> (AB) ZDB-PUB-970210-6
- cltca (clathrin, heavy chain a (Hc)): (dilated) cltca<ct116aGt/ct116aGt> (AB/TL) ZDB-PUB-111117-23
- csf1ra (colony stimulating factor 1 receptor, a): (mislocalised) csf1ra<j4blue/j4blue>; zf305Tg ZDB-PUB-111019-5
- dpm1 (dolichyl-phosphate mannosyltransferase subunit 1, catalytic): (increased size) AB + MO4-dpm1 ZDB-PUB-160106-5; (increased size) AB + MO3-dpm1 ZDB-PUB-160106-5
- egf (epidermal growth factor): (blood circulation absent) y1Tg + MO1-egf ZDB-PUB-140102-11
- engl (endoglin, like): (decreased size) y1Tg + MO1-engl ZDB-PUB-120522-4
- f2r (coagulation factor II thrombin receptor): (disorganized) s843Tg; sd2Tg + MO1-f2r ZDB-PUB-120807-40; (functionality) AB + MO1-f2r ZDB-PUB-120807-40; (functionality) AB + MO3-f2r ZDB-PUB-120807-40; 2 more
- fbn3 (fibrillin 3): (structure, cavities) fbn3<gw1/gw1> + MO1-fbn2b (AB) ZDB-PUB-081001-6; (blood vessel endothelial cell disorganized) fbn3<gw1/gw1>; y1Tg ZDB-PUB-081001-6; (structure, cavities) fbn3<gw1/gw1>; y1Tg ZDB-PUB-081001-6; 4 more
- fkbpl (FKBP prolyl isomerase like): (decreased thickness) y1Tg + MO2-fkbpl ZDB-PUB-150315-8; (decreased thickness) y1Tg + MO1-fkbpl ZDB-PUB-150315-8
- foxc1a (forkhead box C1a): (edematous) foxc1a<mw711/mw711> ZDB-PUB-200729-7
- fras1 (Fraser extracellular matrix complex subunit 1): (blistered) fras1<te262d/te262d> ZDB-PUB-140101-12
- itgav (integrin subunit alpha V): (ventral region decreased diameter) s843Tg + MO1-itgav ZDB-PUB-130221-18
- itgb1b (integrin subunit beta 1b): (increased amount) itgb1b<pc35/pc35> (TU) ZDB-PUB-181220-11
- kat7b (lysine acetyltransferase 7b): (blood circulation decreased efficacy) s843Tg; sd2Tg + MO2-kat7b ZDB-PUB-180208-13; (blood circulation decreased efficacy) s843Tg; sd2Tg + MO3-kat7b ZDB-PUB-180208-13
- krit1 (KRIT1 ankyrin repeat containing): (endothelial cell morphology) krit1<t26458/t26458>; y1Tg ZDB-PUB-080515-7; (dilated) krit1<t26458/t26458>; y1Tg ZDB-PUB-080515-7; (morphology) krit1<t26458/t26458>; y1Tg ZDB-PUB-080515-7
- ldlra (low density lipoprotein receptor a): (cholesterol increased amount) TU + MO1-ldlra ZDB-PUB-180330-2; (lipid increased amount) ldlra<sd52/sd52> ZDB-PUB-171204-26
- loxl5b (lysyl oxidase-like 5b): (edematous) WT + MO1-loxl5b ZDB-PUB-070625-5
- lpla (lipoprotein lipase a): (blood cell decreased amount) lpla<sd51/sd51> (AB) ZDB-PUB-180405-10
- mia3 (MIA SH3 domain ER export factor 3): (accumulation nucleate erythrocyte) mia3<mw92/mw92> ZDB-PUB-210114-16
- mvda (mevalonate (diphospho) decarboxylase a): (increased accumulation blood cell) WT + MO1-mvda ZDB-PUB-210601-2
- ndst1b (N-deacetylase/N-sulfotransferase (heparan glucosaminyl) 1b): (malformed) y1Tg + MO1-ndst1b ZDB-PUB-091101-17
- nol9 (nucleolar protein 9): (endothelial cell swollen) nol9<sa1022/sa1022> ZDB-PUB-151202-3
- npnta (nephronectin a): (increased diameter) y1Tg + MO2-npnta (AB) ZDB-PUB-250124-3
- nr2f2 (nuclear receptor subfamily 2, group F, member 2): (malformed) y1Tg + MO2-nr2f2 ZDB-PUB-150108-9; (absent) y1Tg + MO2-nr2f2 ZDB-PUB-150108-9
- pank2 (pantothenate kinase 2): (decreased length) pank2<ubx1/ubx1> ZDB-PUB-221115-30; (malformed) sd2Tg; y1Tg + MO1-pank2 ZDB-PUB-151019-5
- plxnd1 (plexin D1): (morphology) WT + MO2-plxnd1 ZDB-PUB-040709-6; (morphology) WT + MO1-plxnd1 ZDB-PUB-040709-6
- ptprb (protein tyrosine phosphatase receptor type b): (increased permeability) y1Tg + MO2-ptprb ZDB-PUB-121221-13
- rbm24a (RNA binding motif protein 24a): (absent) zn1Tg + MO1-rbm24a ZDB-PUB-111027-38
- rptor (regulatory associated protein of MTOR, complex 1): (macrophage migration decreased occurrence) rptor<sa11537/sa11537>; xt6Tg/xt6Tg ZDB-PUB-220920-7
- shc1 (SHC (Src homology 2 domain containing) transforming protein 1): (dilated) s843Tg + MO2-shc1 ZDB-PUB-111122-33
- smad5 (SMAD family member 5): (absent) smad5<dty40/dty40> (TU) ZDB-PUB-970210-7; (truncated) smad5<m169/m169> (AB) ZDB-PUB-970210-6
- tek (TEK tyrosine kinase, endothelial): (morphology) y1Tg + MO1-tek ZDB-PUB-140710-15
- tnfrsf1b (tumor necrosis factor receptor superfamily, member 1B): (malformed) sd2Tg; y1Tg + MO2-tnfrsf1b ZDB-PUB-120909-5; (poorly differentiated) sd2Tg; y1Tg + MO4-tnfrsf1b ZDB-PUB-120909-5; (poorly differentiated) sd2Tg; y1Tg + MO3-tnfrsf1b ZDB-PUB-120909-5

Phenotype: caudal vein
Vein in the tail returning blood from the trunk and tail to the heart, leads directly into the posterior cardinal vein in the posterior trunk.
Identifier: ZFA:0000180
Synonyms: CV
Parent terms: is a anatomical entity; is a vein; part of post-vent vasculature; part of axial blood vessel
